# Horsepox virus HSPV010 (CD-30-like protein; Provisional)

Organism: Homo sapiens
Source: Enrichr library Virus-Host PPI P-HIPSTer 2020
Set type: human proteins that interact, or are predicted to interact, with a virus or viral protein
Resource: http://phipster.org/

Genes (14):
ARHGEF4 LTA TNFSF11 TNFSF14 TERF1 GRB2 TNFSF15 STAT1 FASLG SRC TERF2 TNFSF10 CD8A STAT3
